Phenotype: Anterior concavity of thoracic vertebrae
Species: Homo sapiens
Database: Human Phenotype Ontology gene annotations
Identifier: HP:0004611
Synonyms: Anteriorly concave vertebrae
Parent terms: is a Abnormal vertebral body morphology

Genes with this phenotype in their diseases (4):
- BCL11A (BCL11 transcription factor A): Dias-Logan syndrome (OMIM:617101, 1/9)
- FIG4 (FIG4 phosphoinositide 5-phosphatase): Yunis-Varon syndrome (OMIM:216340, 1/2)
- FLNA (filamin A): Melnick-Needles syndrome (OMIM:309350)
- SH3PXD2B (SH3 and PX domains 2B): Frank-Ter Haar syndrome (OMIM:249420)
